normal pressure hydrocephalus 1
Drosophila melanogaster, Alliance of Genome Resources disease annotations

A normal pressure hydrocephalus that has material basis in heterozygous mutation in the CFAP43 gene on chromosome 10q25.

Identifier: DOID:0070687
Synonyms: HYDNP1
Parent terms: is a autosomal dominant disease; is a normal pressure hydrocephalus
Evidence codes: IEA electronic annotation

Associated genes (1):
- CG17687 (uncharacterized protein): implicated via orthology, IEA based on CFAP43 (Hsa)
